Gene list: 20054351-TableS3
Species: Homo sapiens
Database: Enrichr library GeneSigDB
Study: PMID:20054351
Set type: gene signatures transcribed from tables of published papers
Resource: https://pubmed.ncbi.nlm.nih.gov/22110038/

Genes (10):
SESN2 RPL23A JUND TMEM208 EDF1 ARID3B SERF2 TRAK1 MKNK2 MAP3K11
